Organism: Homo sapiens
Source: Orphanet rare diseases and associated genes

Associated genes (1):
- GALC (galactosylceramidase): disease-causing germline mutation(s), PMID:20301416 PMID:23319190

Disease: Late-infantile/juvenile Krabbe disease
Identifier: ORPHA:206443
Parent terms: is a Krabbe disease
